# nicotinic acid

Organism: Homo sapiens
Source: DrugCentral

Targets (6):
- NAMPT (nicotinamide phosphoribosyltransferase): enzyme
- QPRT (quinolinate phosphoribosyltransferase): enzyme
- HCAR3 (hydroxycarboxylic acid receptor 3): agonist; pEC50 6.52; gpcr
- NNMT (nicotinamide N-methyltransferase): enzyme
- HCAR2 (hydroxycarboxylic acid receptor 2): agonist; mechanism of action; pKi 7.3; gpcr
- APP (amyloid beta precursor protein): pIC50 4.88; unclassified
